Disease: Restless Legs Syndrome
Species: Homo sapiens
Database: DisGeNET, all sources
UMLS: C0035258
Class: Disease or Syndrome

Score 0.3 or more (5):
- BTBD9 (BTB domain containing 9)
- MEIS1 (Meis homeobox 1)
- PTPRD (protein tyrosine phosphatase receptor type D)
- TF (transferrin)
- POMC (proopiomelanocortin)

Score 0.1 to 0.3 (22):
- DRD3 (dopamine receptor D3)
- MAP2K5 (mitogen-activated protein kinase kinase 5)
- SNCA (synuclein alpha)
- PRKN (parkin RBR E3 ubiquitin protein ligase)
- MFN2 (mitofusin 2)
- LRRK2 (leucine rich repeat kinase 2)
- FTL (ferritin light chain)
- MYT1 (myelin transcription factor 1)
- PODXL (podocalyxin like)
- ATXN7 (ataxin 7)
- UCHL1 (ubiquitin C-terminal hydrolase L1)
- DNAJC6 (DnaJ heat shock protein family (Hsp40) member C6)
- PARK7 (Parkinsonism associated deglycase)
- HTRA2 (HtrA serine peptidase 2)
- VPS13C (vacuolar protein sorting 13 homolog C)
- PINK1 (PTEN induced kinase 1)
- CCDC148 (coiled-coil domain containing 148)
- RLS1 (Restless legs syndrome, susceptibility to)
- CASC16 (cancer susceptibility 16)
- LINC02520 (long independently transcribed non-coding RNA 2520)
- LINC01478 (long independently transcribed non-coding RNA 1478)
- LINC02086 (long independently transcribed non-coding RNA 2086)

Score below 0.1, mostly text-mined (99):
SKOR1 HMOX1 DRD2 TOX3 CHM MAOA FXYD1 VDR RLS3 ADH1B CRP DMRT1 EEF1A2 FXN GABRA4 HFE HMOX2 IL1B KNG1 MAOB ATXN3 MPZ NOS1 SLC11A2 NTS
ATXN1 TH CHMP2B HAMP GABRR3 RLS4 RLS6 AFP AVP C3 CAD CHKB CPT1B DBP DRD4 FAT2 FMR1 GABRR2 GCH1 GLO1 HNMT IGHA1 IGKC IGLC2 IL17A
L1CAM LRP2 LY6E SMCP NPAS2 CNTN3 SERPINA1 REN TSPAN31 ATXN2 SLC1A2 SLC6A3 TBP TRA TFRC NKX2-1 TNF TYMS UTRN NR4A3 FGF23 ATRN GEMIN2 RNMT APLN
SCAF11 NHERF2 LITAF ZEB2 MCF2L SPATS2L PYCARD ATL1 SLC25A37 NANS MOCOS ZC4H2 PCDHA3 REEP1 MIXL1 TRAPPC6B KCTD18 TMPRSS6 C9orf72 MIR122 MIR330 RLS2 RLS5 LINC00423
